Organism: Homo sapiens
Source: Gene Ontology annotations
Aspect: biological process
Evidence codes: NAS non-traceable author statement

Genes annotated directly (5):
- AKT1 (AKT serine/threonine kinase 1): involved in, NAS PMID:21711983
- ARRB2 (arrestin beta 2): involved in, NAS (part of chemical synaptic transmission, postsynaptic) PMID:21711983
- DRD2 (dopamine receptor D2): involved in, NAS PMID:21711983
- GSK3A (glycogen synthase kinase 3 alpha): involved in, NAS (part of chemical synaptic transmission, postsynaptic) PMID:21711983
- GSK3B (glycogen synthase kinase 3 beta): involved in, NAS (part of chemical synaptic transmission, postsynaptic) PMID:21711983

GO term: beta-arrestin-dependent dopamine receptor signaling pathway
A beta-arrestin-dependent signaling pathway initiated by a dopamine binding to its receptor on the surface of a target cell, and ending with the regulation of a downstream cellular process.
Identifier: GO:0160213
Parent terms: is a cell surface receptor signaling pathway; part of cellular response to dopamine
